Organism: Homo sapiens
Source: Harmonizome dataset GeneRIF Biological Term Annotations
Set type: biological term
Association: gene-biological term associations from literature-supported statements describing functions of genes
Measurement: association by literature curation

Genes (9):
VPS53, SCN1A, MARCKSP1, VPS54, MNDA, CSNK2A1, STX4, VPS52, CSNK2A2

Gene set: specialization
